# sensory perception of umami taste (GO:0050917)

Organism: Mus musculus
Source: miEAA, GO Annotations indirect mature

microRNAs (17):
- mmu-miR-124-3p
- mmu-miR-1b-5p
- mmu-miR-297b-3p
- mmu-miR-329-3p
- mmu-miR-362-3p
- mmu-miR-466a-3p
- mmu-miR-466b-3p
- mmu-miR-466c-3p
- mmu-miR-466d-3p
- mmu-miR-466e-3p
- mmu-miR-466f-3p
- mmu-miR-466i-3p
- mmu-miR-466m-3p
- mmu-miR-466n-3p
- mmu-miR-466o-3p
- mmu-miR-466p-3p
- mmu-miR-467g
